# Abnormal mesentery morphology

Organism: Homo sapiens
Source: Human Phenotype Ontology gene annotations

Folds of membranous tissue (peritoneum, mesothelium) attached to the wall of the abdomen and enclosing viscera. Examples include the mesentery for the small intestine; the transverse mesocolon, which attaches the transverse portion of the colon to the back wall of the abdomen; and the mesosigmoid, which enfolds the sigmoid portion of the colon. Cells of the same embryologic origin also surround the other organs of the body such as the lungs (pleura) or the heart (pericardium).

Genes with this phenotype in their diseases (4):
- CHST14 (carbohydrate sulfotransferase 14): Musculocontractural Ehlers-Danlos syndrome (ORPHA:2953, occasional)
- CISD2 (CDGSH iron sulfur domain 2): Wolfram syndrome (ORPHA:3463, frequent)
- DSE (dermatan sulfate epimerase): Musculocontractural Ehlers-Danlos syndrome (ORPHA:2953, occasional)
- WFS1 (wolframin ER transmembrane glycoprotein): Wolfram syndrome (ORPHA:3463, frequent)

Further genes annotated to more specific terms (2):
MNX1, TMEM94

Identifier: HP:0100016
Synonyms: Abnormality of mesentery morphology
Parent terms: is a Abnormality of the abdominal organs
Child terms with annotated genes: Mesenteric cyst (2)
